Organism: Bos taurus
Source: Gene Ontology annotations
Aspect: cellular component
Evidence codes: IEA electronic annotation

Genes annotated directly (1):
- UQCC1 (ubiquinol-cytochrome c reductase complex assembly factor 1): part of, IEA

GO term: Cbp3p-Cbp6 complex
A protein complex located at the mitochondrial ribosome tunnel exit that is involved in efficient translation and protein complex assembly.
Identifier: GO:0061671
Parent terms: is a mitochondrial protein-containing complex
